Organism: Xenopus laevis
Source: Xenbase phenotype annotations

Genes whose perturbation gives this phenotype (3):
- smurf2.L (SMAD specific E3 ubiquitin protein ligase 2 L homeolog): morpholino injection PMID:22674516
- smurf2.S (SMAD specific E3 ubiquitin protein ligase 2 S homeolog): morpholino injection PMID:22674516
- tcf7.S (transcription factor 7 S homeolog): morpholino injection PMID:16291789

Phenotype: abnormal dorsal trunk morphology
Any unspecified morphological anomaly of the dorsal trunk, such as, for example, abnormal shape or colour.
Identifier: XPO:0107409
Synonyms: abnormal morphology of dorsal trunk
